Disease: FOXP1 Syndrome
Species: Homo sapiens
Database: Orphanet rare diseases and associated genes
Description: A rare, genetic, syndromic intellectual disability disorder, with highly variable phenotype, typically characterized by mild to severe global development delay, severe speech and language impairment, mild to severe intellectual disability, dysphagia, hypotonia, relative to true macrocephaly, and behavioral problems that may include autistic features, hyperactivity, and mood lability. Facial gestalt typically features a broad, prominent forehead, hypertelorism, downslanting palpebral fissures, ptosis, a short bulbous nose with broad tip, thick vermilion border, wide, and open mouth with downturned corners. Brain, cardiac, urogenital and ocular malformations may be associated.
Identifier: ORPHA:391372
Parent terms: is a Multiple congenital anomalies/dysmorphic syndrome-intellectual disability; is a Genetic multiple congenital anomalies/dysmorphic syndrome-intellectual disability

Associated genes (1):
- FOXP1 (forkhead box P1): disease-causing germline mutation(s), PMID:24214399
